# phytoene dehydrogenase activity

Organism: Arabidopsis thaliana
Source: Gene Ontology annotations
Aspect: molecular function
Evidence codes: IBA biological aspect of ancestor; IDA direct assay; IEA electronic annotation

Catalysis of the dehydrogenation of phytoene to produce a carotenoid intermediate such as phytofluene.

Genes annotated directly (1):
- PDS3 (phytoene desaturase 3): enables, IDA PMID:9914519; IEA; IBA

Identifier: GO:0016166
Parent terms: is a oxidoreductase activity, acting on the CH-CH group of donors
